Gene list: Anemia due to Adenosine triphosphatase deficiency
Species: Homo sapiens
Database: Enrichr library Rare Diseases AutoRIF Gene Lists
Set type: genes associated with a disease
Resource: https://amp.pharm.mssm.edu/geneshot/

Genes (106):
- ABO (ABO, alpha 1-3-N-acetylgalactosaminyltransferase and alpha 1-3-galactosyltransferase)
- ABR (ABR activator of RhoGEF and GTPase)
- ALB (albumin)
- ALPI (alkaline phosphatase, intestinal)
- APC (APC regulator of Wnt signaling pathway)
- ATM (ATM serine/threonine kinase)
- ATOX1 (antioxidant 1 copper chaperone)
- ATP11C (ATPase phospholipid transporting 11C (ATP11C blood group))
- ATP2B4 (ATPase plasma membrane Ca2+ transporting 4)
- ATP4A (ATPase H+/K+ transporting subunit alpha)
- ATP7A (ATPase copper transporting alpha)
- ATR (ATR checkpoint kinase)
- ATRX (ATRX chromatin remodeler)
- BACH1 (BTB domain and CNC homolog 1)
- BLM (BLM RecQ like helicase)
- BMP6 (bone morphogenetic protein 6)
- BNIP3 (BCL2 interacting protein 3)
- BRCA1 (BRCA1 DNA repair associated)
- BRCA2 (BRCA2 DNA repair associated)
- CA2 (carbonic anhydrase 2)
- CD34 (CD34 molecule)
- CD4 (CD4 molecule)
- CD40LG (CD40 ligand)
- CDC25A (cell division cycle 25A)
- CDH5 (cadherin 5)
- CDKN2A (cyclin dependent kinase inhibitor 2A)
- CHEK2 (checkpoint kinase 2)
- CHL1 (cell adhesion molecule L1 like)
- DDX11 (DEAD/H-box helicase 11)
- DNA2 (DNA replication helicase/nuclease 2)
- DSP (desmoplakin)
- E2F6 (E2F transcription factor 6)
- EGFR (epidermal growth factor receptor)
- ELP1 (elongator acetyltransferase complex subunit 1)
- EPB41L1 (erythrocyte membrane protein band 4.1 like 1)
- EPB41L2 (erythrocyte membrane protein band 4.1 like 2)
- EPCAM (epithelial cell adhesion molecule)
- EPOR (erythropoietin receptor)
- ERCC4 (ERCC excision repair 4, endonuclease catalytic subunit)
- EXO1 (exonuclease 1)
- FAAP24 (FA core complex associated protein 24)
- FANCA (FA complementation group A)
- FANCC (FA complementation group C)
- FANCD2 (FA complementation group D2)
- FANCE (FA complementation group E)
- FANCI (FA complementation group I)
- FANCL (FA complementation group L)
- FANCM (FA complementation group M)
- G6PD (glucose-6-phosphate dehydrogenase)
- GATA1 (GATA binding protein 1)
- GPI (glucose-6-phosphate isomerase)
- HBB (hemoglobin subunit beta)
- HBG1 (hemoglobin subunit gamma 1)
- HBG2 (hemoglobin subunit gamma 2)
- HELQ (helicase, POLQ like)
- HJV (hemojuvelin BMP co-receptor)
- HP (haptoglobin)
- KIF20B (kinesin family member 20B)
- KY (kyphoscoliosis peptidase)
- LARS1 (leucyl-tRNA synthetase 1)
- LCAT (lecithin-cholesterol acyltransferase)
- MALL (mal, T cell differentiation protein like)
- MCM4 (minichromosome maintenance complex component 4)
- MCM7 (minichromosome maintenance complex component 7)
- MECP2 (methyl-CpG binding protein 2)
- MGMT (O-6-methylguanine-DNA methyltransferase)
- MLH1 (mutL homolog 1)
- MPP1 (MAGUK p55 scaffold protein 1)
- MRTFA (myocardin related transcription factor A)
- MSH2 (mutS homolog 2)
- MSH3 (mutS homolog 3)
- MSH6 (mutS homolog 6)
- MUTYH (mutY DNA glycosylase)
- MYC (MYC proto-oncogene, bHLH transcription factor)
- MYH9 (myosin heavy chain 9)
- MYOG (myogenin)
- NODAL (nodal growth differentiation factor)
- PALB2 (partner and localizer of BRCA2)
- PALM (paralemmin)
- PLK1 (polo like kinase 1)
- PMS2 (PMS1 homolog 2, mismatch repair system component)
- PRKDC (protein kinase, DNA-activated, catalytic subunit)
- RAD51 (RAD51 recombinase)
- RARS1 (arginyl-tRNA synthetase 1)
- RMI1 (RecQ mediated genome instability 1)
- RMI2 (RecQ mediated genome instability 2)
- SLC17A8 (solute carrier family 17 member 8)
- SLC19A2 (solute carrier family 19 member 2)
- SLC31A1 (solute carrier family 31 member 1)
- SLX4 (SLX4 structure-specific endonuclease subunit)
- SMARCA2 (SWI/SNF related BAF chromatin remodeling complex subunit ATPase 2)
- SMARCA4 (SWI/SNF related BAF chromatin remodeling complex subunit ATPase 4)
- SMARCA5 (SNF2 related chromatin remodeling ATPase 5)
- SMARCAL1 (SNF2 related chromatin remodeling annealing helicase 1)
- SMPD1 (sphingomyelin phosphodiesterase 1)
- SRF (serum response factor)
- STOM (stomatin)
- TFRC (transferrin receptor)
- TMPRSS6 (transmembrane serine protease 6)
- TOPBP1 (DNA topoisomerase II binding protein 1)
- TP53 (tumor protein p53)
- UBE2T (ubiquitin conjugating enzyme E2 T)
- VAV1 (vav guanine nucleotide exchange factor 1)
- XRCC5 (X-ray repair cross complementing 5)
- XRCC6 (X-ray repair cross complementing 6)
- ZFPM1 (zinc finger protein, FOG family member 1)
